Human papillomavirus 15 early protein (gene: E7)
Homo sapiens, Enrichr library Virus-Host PPI P-HIPSTer 2020

Set type: human proteins that interact, or are predicted to interact, with a virus or viral protein
Resource: http://phipster.org/

Genes (35):
- TXN (thioredoxin)
- HNRNPK (heterogeneous nuclear ribonucleoprotein K)
- SUMO2 (small ubiquitin like modifier 2)
- TP53 (tumor protein p53)
- SQSTM1 (sequestosome 1)
- STAT1 (signal transducer and activator of transcription 1)
- EGFR (epidermal growth factor receptor)
- EZR (ezrin)
- GRB2 (growth factor receptor bound protein 2)
- STAT3 (signal transducer and activator of transcription 3)
- VARS1 (valyl-tRNA synthetase 1)
- MSN (moesin)
- RB1 (RB transcriptional corepressor 1)
- RAD23B (RAD23 nucleotide excision repair protein B)
- TARS1 (threonyl-tRNA synthetase 1)
- ATM (ATM serine/threonine kinase)
- FN1 (fibronectin 1)
- TRIM28 (tripartite motif containing 28)
- ITGA4 (integrin subunit alpha 4)
- UBC (ubiquitin C)
- RBL1 (RB transcriptional corepressor like 1)
- VCAM1 (vascular cell adhesion molecule 1)
- BRCA1 (BRCA1 DNA repair associated)
- ARHGEF4 (Rho guanine nucleotide exchange factor 4)
- CD8A (CD8 subunit alpha)
- PFAS (phosphoribosylformylglycinamidine synthase)
- ELAVL1 (ELAV like RNA binding protein 1)
- PCBP2 (poly(rC) binding protein 2)
- SRC (SRC proto-oncogene, non-receptor tyrosine kinase)
- CCNB1 (cyclin B1)
- SUMO1 (small ubiquitin like modifier 1)
- B2M (beta-2-microglobulin)
- RBL2 (RB transcriptional corepressor like 2)
- TUBB (tubulin beta class I)
- UBD (ubiquitin like modifier D)
